Organism: Drosophila melanogaster
Source: Alliance of Genome Resources curated wild-type expression

Genes expressed here (1):
- grn (grain): (wandering third instar larval stage, RNA in situ) PMID:11044401

Further genes annotated to more specific terms (5):
- ato (atonal)
- cato (cousin of atonal)
- Gr28b (Gustatory receptor 28b)
- sens (senseless)
- smid (smallminded)

Structure: prothoracic femur
Segment of the prothoracic leg. Proximally, it articulates with the trochanter and distally with the tibia.
Identifier: FBbt:00004667
Synonyms: T1 femur
Parent terms: is a femur; part of prothoracic leg
Child terms with annotated genes: prothoracic femoral chordotonal organ (5)
